Structure: SM1R.aa
Species: Caenorhabditis elegans
Database: WormBase anatomy annotations
Description: post-embryonic cell of pedigree SM1R.aa
Identifier: WBbt:0007299
Parent terms: is a post-embryonic cell

Genes expressed here (1):
- dig-1 (Mesocentin): WBPaper00028377
